Organism: Homo sapiens
Source: miEAA, GO Annotations indirect mature

microRNAs (326):
hsa-miR-5583-5p, hsa-miR-195-5p, hsa-miR-5000-5p, hsa-miR-497-5p, hsa-miR-32-3p, hsa-miR-106b-5p, hsa-miR-30a-5p, hsa-miR-4659b-5p, hsa-miR-875-3p, hsa-miR-5695, hsa-miR-4287, hsa-miR-181c-5p, hsa-miR-510-3p, hsa-miR-520a-5p, hsa-miR-6730-3p, hsa-miR-4722-5p, hsa-miR-30d-5p, hsa-miR-20a-5p, hsa-miR-629-3p, hsa-miR-3136-3p, hsa-miR-504-5p, hsa-miR-25-3p, hsa-miR-558, hsa-miR-100-5p, hsa-miR-548aq-3p,
hsa-miR-6086, hsa-miR-15a-5p, hsa-miR-24-3p, hsa-miR-328-3p, hsa-miR-6721-5p, hsa-miR-612, hsa-miR-3664-5p, hsa-miR-5693, hsa-miR-659-3p, hsa-miR-7703, hsa-miR-92a-3p, hsa-miR-181b-5p, hsa-miR-570-3p, hsa-miR-374b-5p, hsa-miR-8485, hsa-miR-4795-5p, hsa-miR-106a-5p, hsa-miR-10b-5p, hsa-miR-548x-3p, hsa-miR-888-3p, hsa-miR-30e-3p, hsa-miR-3666, hsa-miR-1-3p, hsa-miR-6871-3p, hsa-miR-425-3p,
hsa-miR-508-5p, hsa-miR-378g, hsa-miR-23c, hsa-miR-29b-3p, hsa-miR-17-5p, hsa-miR-133a-3p, hsa-miR-582-5p, hsa-miR-19b-3p, hsa-miR-4307, hsa-miR-29a-3p, hsa-miR-4732-5p, hsa-miR-6893-5p, hsa-miR-216a-3p, hsa-miR-130a-5p, hsa-miR-940, hsa-miR-3924, hsa-miR-4635, hsa-miR-5696, hsa-miR-1827, hsa-miR-345-3p, hsa-miR-1279, hsa-miR-5582-3p, hsa-miR-506-5p, hsa-miR-301b-3p, hsa-miR-128-3p,
hsa-miR-3613-3p, hsa-miR-6888-3p, hsa-miR-665, hsa-miR-6516-5p, hsa-miR-326, hsa-miR-23a-3p, hsa-miR-548am-3p, hsa-miR-208b-5p, hsa-miR-4524a-5p, hsa-miR-1285-5p, hsa-miR-3144-3p, hsa-miR-7155-3p, hsa-miR-371a-5p, hsa-miR-6837-3p, hsa-miR-28-5p, hsa-miR-30b-5p, hsa-miR-6757-3p, hsa-miR-4452, hsa-miR-10b-3p, hsa-miR-6856-5p, hsa-miR-3681-3p, hsa-miR-6808-5p, hsa-miR-3187-5p, hsa-miR-548az-3p, hsa-miR-224-5p,
hsa-miR-6134, hsa-miR-548c-3p, hsa-miR-4433a-3p, hsa-miR-101-3p, hsa-miR-7-5p, hsa-miR-548j-3p, hsa-miR-21-5p, hsa-miR-579-3p, hsa-miR-203a-3p, hsa-miR-335-5p, hsa-miR-409-5p, hsa-miR-205-3p, hsa-miR-4518, hsa-miR-6888-5p, hsa-miR-891a-3p, hsa-miR-218-5p, hsa-miR-4487, hsa-miR-6500-3p, hsa-miR-651-3p, hsa-miR-6782-3p, hsa-miR-6832-5p, hsa-miR-324-3p, hsa-miR-5186, hsa-miR-4252, hsa-miR-208a-5p,
hsa-miR-8064, hsa-miR-363-3p, hsa-miR-377-5p, hsa-miR-302f, hsa-miR-6776-3p, hsa-miR-6838-5p, hsa-miR-5682, hsa-let-7f-5p, hsa-miR-3606-3p, hsa-miR-6740-5p, hsa-miR-3129-3p, hsa-miR-4680-3p, hsa-miR-580-3p, hsa-miR-655-5p, hsa-miR-759, hsa-miR-4738-3p, hsa-miR-511-3p, hsa-miR-124-3p, hsa-miR-34b-3p, hsa-miR-378a-5p, hsa-miR-4789-5p, hsa-miR-27b-3p, hsa-miR-4695-5p, hsa-miR-30e-5p, hsa-miR-155-5p,
hsa-let-7b-5p, hsa-miR-7160-5p, hsa-miR-5699-5p, hsa-miR-3915, hsa-miR-6507-5p, hsa-miR-6831-5p, hsa-miR-513c-3p, hsa-miR-944, hsa-miR-4713-5p, hsa-miR-500a-3p, hsa-miR-548f-3p, hsa-miR-664a-3p, hsa-miR-4478, hsa-miR-1285-3p, hsa-miR-4486, hsa-miR-3160-3p, hsa-miR-4263, hsa-miR-187-5p, hsa-miR-548ar-3p, hsa-miR-1250-3p, hsa-miR-3689d, hsa-miR-3662, hsa-miR-3978, hsa-miR-3928-3p, hsa-miR-6754-3p,
hsa-miR-4524b-5p, hsa-miR-6128, hsa-miR-646, hsa-miR-4803, hsa-miR-1264, hsa-miR-3148, hsa-miR-6505-5p, hsa-miR-6074, hsa-miR-519d-3p, hsa-miR-20b-5p, hsa-miR-4276, hsa-miR-4760-3p, hsa-miR-6799-5p, hsa-miR-30d-3p, hsa-miR-485-5p, hsa-miR-30c-5p, hsa-miR-6867-3p, hsa-miR-92b-3p, hsa-miR-6860, hsa-miR-4650-3p, hsa-miR-1251-3p, hsa-miR-2467-3p, hsa-miR-4328, hsa-let-7a-5p, hsa-miR-181a-5p,
hsa-miR-19a-3p, hsa-miR-4496, hsa-miR-375-3p, hsa-miR-3658, hsa-miR-545-5p, hsa-miR-6746-5p, hsa-miR-548aj-3p, hsa-miR-4314, hsa-miR-576-3p, hsa-miR-660-5p, hsa-miR-33a-3p, hsa-miR-3678-3p, hsa-miR-3942-3p, hsa-miR-6507-3p, hsa-miR-4295, hsa-miR-4758-3p, hsa-miR-29b-2-5p, hsa-miR-125a-5p, hsa-miR-544a, hsa-miR-96-5p, hsa-miR-93-5p, hsa-miR-5692b, hsa-miR-573, hsa-miR-3064-3p, hsa-miR-3663-3p,
hsa-miR-1182, hsa-miR-6719-3p, hsa-miR-555, hsa-miR-181a-2-3p, hsa-miR-513a-3p, hsa-miR-3691-5p, hsa-miR-3929, hsa-miR-367-3p, hsa-miR-767-5p, hsa-miR-585-5p, hsa-miR-6847-5p, hsa-miR-3614-5p, hsa-miR-892c-5p, hsa-miR-7847-3p, hsa-miR-222-3p, hsa-miR-122-5p, hsa-miR-301a-3p, hsa-miR-144-3p, hsa-miR-7150, hsa-miR-615-3p, hsa-miR-6884-5p, hsa-miR-6880-5p, hsa-miR-125b-5p, hsa-miR-519b-3p, hsa-miR-4715-3p,
hsa-miR-194-3p, hsa-miR-6501-3p, hsa-miR-3139, hsa-miR-576-5p, hsa-miR-16-5p, hsa-miR-668-3p, hsa-miR-500b-3p, hsa-miR-6771-5p, hsa-miR-7162-3p, hsa-miR-23b-3p, hsa-miR-4649-3p, hsa-miR-3664-3p, hsa-miR-32-5p, hsa-miR-6758-5p, hsa-miR-412-3p, hsa-miR-510-5p, hsa-miR-548e-3p, hsa-miR-7113-3p, hsa-miR-4768-3p, hsa-miR-1180-3p, hsa-miR-455-3p, hsa-miR-183-3p, hsa-miR-369-3p, hsa-miR-130b-3p, hsa-miR-454-3p,
hsa-miR-331-3p, hsa-miR-424-5p, hsa-miR-382-5p, hsa-miR-27a-3p, hsa-miR-503-5p, hsa-miR-526b-3p, hsa-miR-148a-3p, hsa-miR-3688-5p, hsa-miR-519c-3p, hsa-miR-4659a-5p, hsa-miR-4685-3p, hsa-miR-192-3p, hsa-miR-4469, hsa-miR-149-5p, hsa-miR-513a-5p, hsa-miR-181d-5p, hsa-miR-221-3p, hsa-miR-1266-5p, hsa-miR-1225-3p, hsa-miR-3646, hsa-miR-548a-3p, hsa-miR-15b-5p, hsa-miR-30a-3p, hsa-miR-548ah-3p, hsa-miR-5100,
hsa-miR-1301-3p, hsa-miR-7977, hsa-miR-374a-5p, hsa-miR-29c-3p, hsa-miR-4726-3p, hsa-miR-26b-5p, hsa-miR-5692c, hsa-miR-3927-3p, hsa-miR-10a-5p, hsa-miR-5189-5p, hsa-miR-3943, hsa-miR-708-5p, hsa-miR-6851-5p, hsa-miR-525-5p, hsa-miR-3120-5p, hsa-miR-130a-3p, hsa-miR-519a-3p, hsa-miR-370-5p, hsa-miR-3189-5p, hsa-miR-496, hsa-miR-548v, hsa-miR-664b-3p, hsa-miR-3616-5p, hsa-miR-8081, hsa-miR-374b-3p,
hsa-miR-548ae-3p

microRNA set: cytoplasmic dynein complex (GO:0005868)
